PD180703
Homo sapiens, Probes & Drugs

Targets (6):
- CA1 (carbonic anhydrase 1): biochemical pActivity 6.08
- CA12 (carbonic anhydrase 12): biochemical pActivity 8.23
- CA14 (carbonic anhydrase 14): biochemical pActivity 8.3
- CA2 (carbonic anhydrase 2): biochemical pActivity 7.34
- CA7 (carbonic anhydrase 7): biochemical pActivity 8.35
- CA9 (carbonic anhydrase 9): biochemical pActivity 5.63
